Organism: Rattus norvegicus
Source: Rat Genome Database disease ontology annotations
Evidence codes: ISO sequence orthology

Genes annotated directly (50):
- Cyp27a1 (cytochrome P450, family 27, subfamily a, polypeptide 1): ISO from OMIM; ISO from ClinVar PMID:10206677; ISO from CTD PMID:12117727; 1 more
- Dnpep (aspartyl aminopeptidase): ISO from ClinVar PMID:28492532
- Nhej1 (nonhomologous end-joining factor 1): ISO from ClinVar PMID:28492532
- Mir26b (microRNA 26b): ISO from ClinVar PMID:28492532
- Tmbim1 (transmembrane BAX inhibitor motif containing 1): ISO from ClinVar PMID:28492532
- Cdk5r2 (cyclin-dependent kinase 5 regulatory subunit 2): ISO from ClinVar PMID:28492532
- Arpc2 (actin related protein 2/3 complex, subunit 2): ISO from ClinVar PMID:28492532
- Zfand2b (zinc finger AN1-type containing 2B): ISO from ClinVar PMID:28492532
- Ttll4 (tubulin tyrosine ligase like 4): ISO from ClinVar PMID:28492532
- Cryba2 (crystallin, beta A2): ISO from ClinVar PMID:28492532
- Stk36 (serine/threonine kinase 36): ISO from ClinVar PMID:28492532
- Ctdsp1 (CTD small phosphatase 1): ISO from ClinVar PMID:28492532
- Prrt2 (proline-rich transmembrane protein 2): ISO from ClinVar PMID:25741868
- Abcb6 (ATP binding cassette subfamily B member 6): ISO from ClinVar PMID:28492532
- Gpbar1 (G protein-coupled bile acid receptor 1): ISO from ClinVar PMID:28492532
- Stk16 (serine/threonine kinase 16): ISO from ClinVar PMID:28492532
- Cnot9 (CCR4-NOT transcription complex subunit 9): ISO from ClinVar PMID:28492532
- Zfp142 (zinc finger protein 142): ISO from ClinVar PMID:28492532
- Cxcr2 (C-X-C motif chemokine receptor 2): ISO from ClinVar PMID:28492532
- Usp37 (ubiquitin specific peptidase 37): ISO from ClinVar PMID:28492532
- Slc23a3 (solute carrier family 23, member 3): ISO from ClinVar PMID:28492532
- Aamp (angio-associated, migratory cell protein): ISO from ClinVar PMID:28492532
- Resp18 (regulated endocrine-specific protein 18): ISO from ClinVar PMID:28492532
- Ihh (Indian hedgehog signaling molecule): ISO from ClinVar PMID:28492532
- Wnt10a (Wnt family member 10A): ISO from ClinVar PMID:28492532
- Dnajb2 (DnaJ heat shock protein family (Hsp40) member B2): ISO from ClinVar PMID:28492532
- Pnkd (PNKD metallo-beta-lactamase domain containing): ISO from ClinVar PMID:28492532
- Tmem198 (transmembrane protein 198): ISO from ClinVar PMID:28492532
- Speg (striated muscle enriched protein kinase): ISO from ClinVar PMID:28492532
- Cxcr1 (C-X-C motif chemokine receptor 1): ISO from ClinVar PMID:28492532
- Ankzf1 (ankyrin repeat and zinc finger peptidyl tRNA hydrolase 1): ISO from ClinVar PMID:28492532
- Tuba4a (tubulin, alpha 4A): ISO from ClinVar PMID:28492532
- Asic4 (acid sensing ion channel subunit family member 4): ISO from ClinVar PMID:28492532
- Plcd4 (phospholipase C, delta 4): ISO from ClinVar PMID:28492532
- Rnf25 (ring finger protein 25): ISO from ClinVar PMID:28492532
- Vil1 (villin 1): ISO from ClinVar PMID:28492532
- Cnppd1 (cyclin Pas1/PHO80 domain containing 1): ISO from ClinVar PMID:28492532
- Glb1l (galactosidase, beta 1-like): ISO from ClinVar PMID:28492532
- Obsl1 (obscurin like cytoskeletal adaptor 1): ISO from ClinVar PMID:28492532
- Retreg2 (reticulophagy regulator family member 2): ISO from ClinVar PMID:28492532
- Des (desmin): ISO from ClinVar PMID:28492532
- Chpf (chondroitin polymerizing factor): ISO from ClinVar PMID:28492532
- Fev (FEV transcription factor, ETS family member): ISO from ClinVar PMID:28492532
- Mir375 (microRNA 375): ISO from ClinVar PMID:28492532
- Slc11a1 (solute carrier family 11 member 1): ISO from ClinVar PMID:28492532
- Catip (ciliogenesis associated TTC17 interacting protein): ISO from ClinVar PMID:28492532
- Atg9a (autophagy related 9A): ISO from ClinVar PMID:28492532
- Ptprn (protein tyrosine phosphatase, receptor type, N): ISO from ClinVar PMID:28492532
- Cfap65 (cilia and flagella associated protein 65): ISO from ClinVar PMID:28492532
- Gmppa (GDP-mannose pyrophosphorylase A): ISO from ClinVar PMID:28492532

Disease: cerebrotendinous xanthomatosis
A xanthomatosis that is characterized by a deficiency in the production of the bile acid, chenodeoxycholic acid that has material basis in homozygous or compound heterozygous mutation in the CYP27A1 gene, which encodes sterol 27-hydroxylase, on chromosome 2q35.
Identifier: DOID:4810
Synonyms: cerebral cholesterinoses; cerebral cholesterinosis; cerebrotendinous xanthomatoses; cholestanol storage disease; CTX; Van Bogaert Scherer Epstein disease
Parent terms: is a lipid metabolism disorder; is a xanthomatosis
